Mesangial cells, Kidney
Mus musculus, singleCellBase

Papers: Single-cell transcriptomics of 20 Mouse organs creates a Tabula Muris | Murine single-cell RNA-seq reveals cell-identity- and tissue-specific trajectories of aging | Molecular detection of maturation stages in the developing kidney
Tissue: Kidney

Markers, PMID 30283141 (3):
- Acta2 (actin alpha 2, smooth muscle, aorta)
- Vim (vimentin)
- Des (desmin)

Markers, PMID 31754020 (2):
Dcn, Gsn

Markers, PMID 33197428 (1):
- Nt5e (5' nucleotidase, ecto)
